Organism: Xenopus laevis
Source: Alliance of Genome Resources disease annotations
Evidence codes: IEA electronic annotation

Associated genes (1):
- cln3.L (ceroid-lipofuscinosis, neuronal 3 L homeolog): implicated via orthology, IEA based on CLN3 (Hsa)

Disease: neuronal ceroid lipofuscinosis 3
A neuronal ceroid lipofuscinosis that is characterized by juvenile-onset of progressive dementia, seizures, and progressive visual failure and an ultrastructural pattern of lipopigment with a 'fingerprint' profile and has material basis in homozygous or compound heterozygous mutation in the CLN3 gene on chromosome 16p11.
Identifier: DOID:0110731
Synonyms: Batten disease; Batten Spielmeyer Vogt disease; CLN3; CLN3-RELATED DISORDER; CLN3-related neuronal ceroid lipofuscinoses; CLN3-related neuronal ceroid lipofuscinosis
Parent terms: is a autosomal recessive disease; is a neuronal ceroid lipofuscinosis
